Organism: Canis lupus familiaris
Source: Gene Ontology annotations
Aspect: biological process
Evidence codes: IBA biological aspect of ancestor; IEA electronic annotation

Genes annotated directly (6):
- SLC17A5 (solute carrier family 17 member 5): involved in, IEA
- SLC17A8 (solute carrier family 17 member 8): involved in, IEA
- SLC32A1 (solute carrier family 32 member 1): involved in, IBA
- SLC17A6 (solute carrier family 17 member 6): involved in, IBA; IEA
- SLC17A7 (solute carrier family 17 member 7): involved in, IBA; IEA
- SLC18A2 (solute carrier family 18 member A2): involved in, IEA

Further genes annotated to more specific terms (1):
- SLC18A1 (solute carrier family 18 member A1)

GO term: neurotransmitter loading into synaptic vesicle
The active transport of neurotransmitters into a synaptic vesicle. This import is fuelled by an electrochemical gradient across the vesicle membrane, established by the action of proton pumps.
Identifier: GO:0098700
Synonyms: neurotransmitter import into synaptic vesicle; neurotransmitter uptake into synaptic vesicle; synaptic vesicle neurotransmitter loading
Parent terms: is a neurotransmitter transport; is a establishment of localization in cell; part of synaptic vesicle cycle
Child terms with annotated genes: aminergic neurotransmitter loading into synaptic vesicle (2)
